autosomal recessive nonsyndromic deafness 18A
Xenopus laevis, Alliance of Genome Resources disease annotations

An autosomal recessive nonsyndromic deafness that is characterized by prelingual onset with severe to profound, stable hearing loss and has material basis in mutation in the USH1C gene on chromosome 11p15.

Identifier: DOID:0110473
Synonyms: autosomal recessive deafness 18A; AUTOSOMAL RECESSIVE NONSYNDROMIC HEARING LOSS 18A; DFNB18A
Parent terms: is a autosomal recessive nonsyndromic deafness; is a Autosomal Recessive Nonsyndromic Deafness 18
Evidence codes: IEA electronic annotation

Associated genes (2):
- ush1c.S (USH1 protein network component harmonin S homeolog): implicated via orthology, IEA based on USH1C (Hsa)
- ush1c.L (USH1 protein network component harmonin L homeolog): implicated via orthology, IEA based on USH1C (Hsa)
